Organism: Homo sapiens
Source: Harmonizome dataset HMDB Metabolites of Enzymes
Set type: metabolite
Association: protein-metabolite associations by manual literature curation
Measurement: association by literature curation

Genes (34):
- CPT2 (carnitine palmitoyltransferase 2)
- PNPLA3 (patatin like domain 3, 1-acylglycerol-3-phosphate O-acyltransferase)
- CES1 (carboxylesterase 1)
- CEL (carboxyl ester lipase)
- SLC27A1 (solute carrier family 27 member 1)
- APOA5 (apolipoprotein A5)
- APOA1 (apolipoprotein A1)
- LPL (lipoprotein lipase)
- APOB (apolipoprotein B)
- P4HB (prolyl 4-hydroxylase subunit beta)
- LIPF (lipase F, gastric type)
- APOA4 (apolipoprotein A4)
- CPT1B (carnitine palmitoyltransferase 1B)
- MOGAT3 (monoacylglycerol O-acyltransferase 3)
- DGAT1 (diacylglycerol O-acyltransferase 1)
- MOGAT2 (monoacylglycerol O-acyltransferase 2)
- CPT1A (carnitine palmitoyltransferase 1A)
- MTTP (microsomal triglyceride transfer protein)
- APOE (apolipoprotein E)
- APOC3 (apolipoprotein C3)
- CD36 (CD36 molecule (CD36 blood group))
- LIPA (lipase A, lysosomal acid type)
- PNLIPRP1 (pancreatic lipase related protein 1)
- MOGAT1 (monoacylglycerol O-acyltransferase 1)
- PNPLA4 (patatin like domain 4, phospholipase and triacylglycerol lipase)
- CETP (cholesteryl ester transfer protein)
- DGAT2 (diacylglycerol O-acyltransferase 2)
- MGLL (monoglyceride lipase)
- PNLIPRP2 (pancreatic lipase related protein 2 (gene/pseudogene))
- PLB1 (phospholipase B1)
- LIPC (lipase C, hepatic type)
- LIPG (lipase G, endothelial type)
- LIPE (lipase E, hormone sensitive type)
- PNLIP (pancreatic lipase)

Gene list: TG(20:1(11Z)/20:3(5Z,8Z,11Z)/22:1(13Z))
Link: http://www.hmdb.ca/metabolites/HMDB50530
